microRNA set: TEAD1
Species: Homo sapiens
Database: miEAA, miRTarBase mature

microRNAs (50):
hsa-miR-101-5p, hsa-miR-1207-5p, hsa-miR-1236-3p, hsa-miR-124-3p, hsa-miR-1261, hsa-miR-1286, hsa-miR-1324, hsa-miR-150-5p, hsa-miR-181a-2-3p, hsa-miR-2116-3p, hsa-miR-215-3p, hsa-miR-219a-1-3p, hsa-miR-3140-5p, hsa-miR-3156-3p, hsa-miR-320a-3p, hsa-miR-377-3p, hsa-miR-4267, hsa-miR-4301, hsa-miR-4445-3p, hsa-miR-4464, hsa-miR-4713-5p, hsa-miR-4722-5p, hsa-miR-4736, hsa-miR-4748, hsa-miR-4763-3p,
hsa-miR-494-3p, hsa-miR-5004-3p, hsa-miR-503-3p, hsa-miR-5187-3p, hsa-miR-532-3p, hsa-miR-548aj-5p, hsa-miR-548at-5p, hsa-miR-548e-5p, hsa-miR-548f-5p, hsa-miR-548g-5p, hsa-miR-548p, hsa-miR-548x-5p, hsa-miR-5580-5p, hsa-miR-561-3p, hsa-miR-580-3p, hsa-miR-6077, hsa-miR-624-3p, hsa-miR-6512-3p, hsa-miR-6515-3p, hsa-miR-6720-5p, hsa-miR-6868-5p, hsa-miR-7150, hsa-miR-873-5p, hsa-miR-9500, hsa-miR-98-5p
